# Pasiflora proteins (PASI)

Organism: Drosophila melanogaster
Source: FlyBase gene groups

Members (9):
- CG10311 (uncharacterized protein)
- CG12825 (uncharacterized protein)
- CG13288 (uncharacterized protein)
- CG13747 (uncharacterized protein)
- CG15098 (uncharacterized protein)
- CG42288 (uncharacterized protein)
- Fie (Fire exit)
- pasi1 (pasiflora 1)
- pasi2 (pasiflora 2)

Identifier: FBgg0000326
